# G protein-coupled receptor complex

Organism: Mus musculus
Source: Gene Ontology annotations
Aspect: cellular component
Evidence codes: IEA electronic annotation; ISO sequence orthology

A protein complex that contains G protein-coupled receptors.

Genes annotated directly (1):
- Ackr1 (atypical chemokine receptor 1): part of, ISO

Genes annotated directly: part of, IEA; ISO (6):
- Drd1 (dopamine receptor D1)
- Rarres2 (retinoic acid receptor responder (tazarotene induced) 2)
- Cxcr2 (C-X-C motif chemokine receptor 2)
- Cmklr2 (chemerin chemokine-like receptor 2)
- Cxcr1 (C-X-C motif chemokine receptor 1)
- Drd2 (dopamine receptor D2)

Further genes annotated to more specific terms (11):
Calcrl, Calcr, Grm1, Gabbr1, Tas1r2, Ramp1, Ramp3, Tas1r3, Gabbr2, Gpr156, Ramp2

Identifier: GO:0097648
Synonyms: G-protein coupled receptor complex
Parent terms: is a plasma membrane signaling receptor complex
Child terms with annotated genes: G protein-coupled receptor dimeric complex (9); calcitonin family receptor complex (5)
